Organism: Canis lupus familiaris
Source: Gene Ontology annotations
Aspect: molecular function
Evidence codes: IEA electronic annotation

Genes annotated directly (2):
- PAPSS1 (3'-phosphoadenosine 5'-phosphosulfate synthase 1): enables, IEA
- PAPSS2 (3'-phosphoadenosine 5'-phosphosulfate synthase 2): enables, IEA

GO term: sulfate adenylyltransferase (ATP) activity
Catalysis of the reaction: sulfate + ATP + H+ = adenosine 5'-phosphosulfate + diphosphate.
Identifier: GO:0004781
Synonyms: ATP:sulfate adenylyltransferase activity; sulphate adenylyltransferase (ATP) activity
Parent terms: is a sulfate adenylyltransferase activity
